Disease: CHIME syndrome
Species: Homo sapiens
Database: GenCC gene-disease validity submissions
Identifier: MONDO:0010221

Genes (1):
- PIGL (phosphatidylinositol glycan anchor biosynthesis class L): limited (autosomal recessive, Ambry Genetics); strong (autosomal recessive, Genomics England PanelApp); strong (autosomal recessive, Labcorp Genetics (formerly Invitae)) PMID:22444671 PMID:25706356; supportive (autosomal recessive, Orphanet) PMID:22444671; 2 more
